Organism: Homo sapiens
Source: Orphanet rare diseases and associated genes

Associated genes (1):
- ATAD3A (ATPase family AAA domain containing 3A): disease-causing germline mutation(s), PMID:27640307

Disease: Ocular anomalies-axonal neuropathy-developmental delay syndrome
A rare mitochondrial disease characterized by signs and symptoms within a phenotypic and metabolic spectrum that includes global developmental delay, hypotonia, intellectual disability, optic atrophy, axonal neuropathy, hypertrophic cardiomyopathy, lactic acidosis, and increased excretion of Krebs cycle intermediates. Other variable features are spasticity, seizures, ataxia, congenital cataract, and dysmorphic facial features. Age of onset is in the neonatal period or infancy.
Identifier: ORPHA:496790
Parent terms: is a Mitochondrial disease with hypertrophic cardiomyopathy; is a Unspecified mitochondrial disorder; is a Neurometabolic disease; is a Rare hereditary metabolic disease with peripheral neuropathy; is a Rare syndromic intellectual disability without multiple congenital anomalies/dysmorphic syndrome; is a Syndromic hereditary optic neuropathy
